Set: BANF acoustic neurinoma
Species: Homo sapiens
Database: Enrichr library Rare Diseases GeneRIF ARCHS4 Predictions
Set type: genes associated with a disease
Resource: https://www.ncbi.nlm.nih.gov/gene/about-generif

Genes (200):
ABCC1 ABCD1 ABTB2 AC013444.1 ACTN1 ACTN4 ADORA2A ADRM1 AHRR AKT1S1 AMPD3 ANAPC2 ANKRD52 ANXA5 AP1B1 AP2M1 AP5Z1 ARHGEF2 ATAD3A ATP13A3 BAX BCL3 CCDC71 CCR5 CCRL2
CD274 CDC37 CEBPB CENPB CFL1 CH507-9B2.1 CHMP4B CHPF2 CLCF1 CLCN7 CLEC5A CLPTM1 CTSZ CXCL3 CXCL8 DAPK3 DCAF15 DHX37 DOT1L DPP7 DRAM1 DRAP1 EHD1 EIF4G1 EIF4H
EIF5A EMP3 EPOP FAM50A FLII FLNA FPGS FTH1 GNB2 GPR84 GPS1 GRAMD1A GRINA GRN HELZ2 HM13 HSF1 ICAM1 IER3 IL10 IL1A IL1RN IL6 INF2 INTS1
IRAK1 IRAK2 KCNN4 KLF16 LAMP1 LGALS1 LMF2 LMNA LMNB2 LRRC59 MAFG MAN2B1 MAP2K3 MAPKAPK2 MED15 METRNL MGAT1 MICALL1 MMP14 MMP19 MOGS MSC MYBBP1A MYH9 MYO9B
MYOF NACC1 NCLN NECTIN2 NFKB1 NFKB2 NFKBIE NIBAN2 NINJ1 NPLOC4 OGFR OLR1 P4HB PES1 PFKFB3 PHRF1 PIM3 PKM PLAUR PLEKHM2 PLOD3 PNPLA6 PPARD PPIF PPP1R14B
PPP6R1 PSMD2 PSMD3 PTBP1 PTGS2 PTPN1 PVR RAB1B RAB35 RAB5C RALY RANGAP1 RBM42 RELB REXO1 RNF19B RNF40 RNH1 RP11-343C2.11 RPS6KA4 RPTOR SART1 SBNO2 SCAF1 SCYL1
SDF4 SEC61A1 SEPTIN9 SERPINB2 SERPINB8 SGTA SHC1 SLAMF7 SLC16A3 SLC2A6 SLC39A13 SLC43A2 SLC43A3 SLC4A2 SLC52A2 SMG5 SOCS3 SPHK1 SPSB1 SQOR SQSTM1 SRC SRXN1 SUPT5H SURF4
SZRD1 TAOK2 TICAM1 TMED9 TMEM259 TNF TNFAIP2 TNFRSF12A TNIP1 TOM1 TPD52L2 TPRA1 TRAF1 TRAF7 TRIM25 TRIP10 TSPAN4 TUBB6 U2AF2 VAC14 WDR1 XAB2 YKT6 ZC3H12A ZDHHC5
